# TLR10

Organism: Homo sapiens
Source: miEAA, miRTarBase mature

microRNAs (17):
hsa-miR-150-5p, hsa-miR-1976, hsa-miR-3199, hsa-miR-365a-5p, hsa-miR-365b-5p, hsa-miR-4279, hsa-miR-4438, hsa-miR-4722-3p, hsa-miR-562, hsa-miR-5697, hsa-miR-6727-3p, hsa-miR-6747-3p, hsa-miR-6778-3p, hsa-miR-6814-5p, hsa-miR-7151-3p, hsa-miR-8052, hsa-miR-92a-3p
